Organism: Mus musculus
Source: Gene Ontology annotations
Aspect: biological process
Evidence codes: IBA biological aspect of ancestor; IDA direct assay; IEA electronic annotation; IMP mutant phenotype; ISO sequence orthology; ISS sequence or structural similarity

Genes annotated directly (9):
- Il1rapl1 (interleukin 1 receptor accessory protein-like 1): involved in, IMP PMID:21940441; IMP (occurs in cerebral cortex neuron) PMID:21940441
- Nlgn3 (neuroligin 3): involved in, ISS; IBA; ISO
- Nlgn4l (neuroligin 4-like): involved in, ISS
- Nrxn1 (neurexin I): involved in, IDA PMID:12796785
- Lrp4 (low density lipoprotein receptor-related protein 4): involved in, IMP (occurs in neuromuscular junction) PMID:22038977
- Nlgn1 (neuroligin 1): involved in, IDA PMID:10892652; IDA PMID:12796785; IDA PMID:15620359; ISO
- Pten (phosphatase and tensin homolog): involved in, IMP PMID:18082964; IMP (occurs in cerebellar cortex; occurs in cerebellum; occurs in corpus callosum) PMID:18082964
- Nlgn2 (neuroligin 2): involved in, IDA PMID:15620359; IMP PMID:19016888; ISO; IEA
- Ptprd (protein tyrosine phosphatase receptor type D): involved in, IDA (occurs in cerebral cortex neuron) PMID:21940441; IMP PMID:21940441

GO term: presynaptic membrane assembly
The aggregation, arrangement and bonding together of a set of components to form a presynaptic membrane, including any proteins associated with the membrane, but excluding other cellular components. A presynaptic membrane is a specialized area of membrane of the axon terminal that faces the plasma membrane of the neuron or muscle fiber with which the axon terminal establishes a synaptic junction.
Identifier: GO:0097105
Synonyms: pre-synaptic membrane assembly
Parent terms: is a membrane assembly; is a presynaptic membrane organization; part of presynapse assembly
Child terms with annotated genes: neurexin clustering involved in presynaptic membrane assembly (1)
